ZNF35 (zinc finger protein 35)
Homo sapiens, ChEA3 tissue library, pancreas

Content: genes co-expressed with the factor in samples of this tissue

Co-expressed genes (300):
ZNF614, ZNF570, ZNF134, ZNF625, MYNN, ZNF136, HAPSTR1, ZNF418, ZNF624, FBXO30, ZNF644, ZNF649, ZNF256, WAPL, PTBP2, ABHD17B, LANCL2, TLK2, EAF1, SP4, ZKSCAN2, ZNF407, R3HCC1L, FAM169A, RO60,
KCNJ13, RLF, KANSL2, ZFX, MARCHF7, ZBTB10, ZNF776, RP11-366M4.11, SAR1A, ZNF100, ZNF778, ZIK1, ZNF627, CASP3, PSPC1, HDX, NAA35, SDE2, MIER3, AP4E1, BCLAF1, CEP97, CSNK1G1, ZNF253, TULP4,
SMU1, ZNF518B, KLHL11, ZNF79, BLTP3B, ZNF460, USP16, ZFAND4, TMPPE, RMP64, GRM8, ZNF484, SOCS4, PPP2R1B, RBSN, MTERF1, TRAPPC13, VCPIP1, MTRF1L, RP11-15H20.8, UBE3A, THAP9, RAB33B, ZNF410, ZNF451,
SMAD5, RNF152, MAP2K4, ZNF254, USP38, HSF2, LIN7C, ZNF606, ZNF699, WDR20, ASTE1, RAB30, ZNF564, ZNF468, WTAP, ZNF140, CTD-2666L21.1, ZNF420, EPC2, GDAP2, N4BP2, FRS2, SPAST, TRIM23, MAPK6,
ASCC3, ARHGAP5, SNIP1, TADA1, CCNC, AGTPBP1, ZNF304, POLR2M, USP27X, ZNF112, ZNF805, ING3, ERCC6L2, SMARCAD1, NOCT, USP45, ZNF350, ZNF555, BAG5, RBM12B, MCM9, METTL14, SHLD3, DYRK1A, PGGT1B,
DDX6, ZNF433, HOMER1, RGPD6, MMP16, PPP4R2, ZNF329, ZBTB1, TMEM117, PPM1D, UBE2W, PRMT9, RASGEF1B, STXBP4, CEP85L, ZNF813, ZDBF2, XPO4, ZNF507, MSANTD4, ZNF286A, CRNKL1, GNPDA2, ZNF613, ZNF510,
ZSCAN29, PHTF1, MATR3, KBTBD8, ZNF711, C3orf38, ZNF483, PRXL2C, ZNF71, ZZZ3, ZNF222, PHLPP2, ZNF398, SETX, ZSCAN12, POLR3F, ZNF267, YTHDC2, ZNF639, CRY1, DMXL1, CAPN7, LYSMD3, BRAP, ZNF93,
ASNSD1, ARMC8, ZNF124, SENP6, RP11-526D8.11, MED13, HBS1L, LZTFL1, ZBTB6, USP47, KLHL15, EPM2A, ULK4, ZNF615, ZNF24, REPS1, TMEM170B, TRA2B, ZRANB1, ZNF180, OBI1, THUMPD3, FBXO33, ZNF551, MTMR9,
TENT5A, MFSD8, TASP1, IPO5P1, SNX4, SAMD8, PCDHAC1, BRAF, SLC71A1, ZNF14, CCSAP, ACMSD, LCORL, GTF2H2C, GXYLT1P4, SCAF8, ZNF491, CCNJ, ZBTB33, MFAP3, PSMD6, ZUP1, RCHY1, FUBP1, ZNF81,
SPATA7, RBM12, RANBP2, ZXDA, MAP4K3, ZNF10, KAT14, TMEM167A, HECTD2, RANBP6, NRIP1, SRFBP1, IREB2, ZFP28, ZNF280B, CDK8, RP11-453N18.1, SELENOI, MCPH1, SAMTOR, EML5, TAF11, FAM171B, GPBP1, PTPRD,
EVI5, BIRC6, PCDH17, KDM4C, ZBTB24, LCOR, ZNF548, HACE1, SNX25, ZNF836, TBCEL, RSBN1, GXYLT1P3, ELF2, GPHRA, AC000367.1, BZW1P2, COP1, GCC1, QRSL1, ZNF709, SCYL2, OTULIN, TYW2, PITHD1,
NMD3, RP11-613M10.8, TBK1, FASTKD5, TRIM33, SLC25A32, NANP, PCM1, DHX9, SGTB, RTCB, ZSCAN20, VDAC1P8, ZNF845, PPP3CC, KAT7, PPP6R3, SLC30A9, SBNO1, SP3, DDX20, CCNT1, RGPD8, ZNF268, IFT88
